NONHSAG039509
Homo sapiens, miEAA, NPInter mature

microRNAs (7):
hsa-miR-15b-5p, hsa-miR-16-1-3p, hsa-miR-195-3p, hsa-miR-424-5p, hsa-miR-488-3p, hsa-miR-497-3p, hsa-miR-503-3p
